Organism: Xenopus tropicalis
Source: Xenbase phenotype annotations

Genes whose perturbation gives this phenotype (2):
- kmt5b (lysine methyltransferase 5B): morpholino injection PMID:37116939
- kmt5c (lysine (K)-specific methyltransferase 5C): morpholino injection PMID:37116939

Phenotype: abnormal main body axis morphology
Any unspecified morphological anomaly of the main body axis, such as, for example, abnormal shape or colour.
Identifier: XPO:0142063
Synonyms: abnormal morphology of main body axis
